# Leber congenital amaurosis 14

Organism: Danio rerio
Source: Alliance of Genome Resources disease annotations
Evidence codes: IEA electronic annotation

A Leber congenital amaurosis that has material basis in mutation in the LRAT gene on chromosome 4q31.

Associated genes (3):
- lrata (lecithin retinol acyltransferase a): implicated via orthology, IEA based on LRAT (Hsa), Lrat (Mmu)
- lratb.1 (lecithin retinol acyltransferase b, tandem duplicate 1): implicated via orthology, IEA based on LRAT (Hsa), Lrat (Mmu)
- lratb.2 (lecithin retinol acyltransferase b, tandem duplicate 2): implicated via orthology, IEA based on Lrat (Mmu)

Identifier: DOID:0110188
Synonyms: LCA14; LRAT-RELATED CONDITION; LRAT-RELATED DISORDERS
Parent terms: is a autosomal recessive disease; is a retinitis pigmentosa; is a Leber congenital amaurosis
